# Intestinal Atresia

Organism: Homo sapiens
Source: Enrichr library DisGeNET
Set type: genes associated with a disease
Resource: https://www.disgenet.org

Genes (10):
- GDNF (glial cell derived neurotrophic factor)
- ITGA6 (integrin subunit alpha 6)
- MIR211 (microRNA 211)
- PLAGL1 (PLAG1 like zinc finger 1)
- ITGB4 (integrin subunit beta 4)
- FGFR2 (fibroblast growth factor receptor 2)
- RFX6 (regulatory factor X6)
- SIN3A (SIN3 transcription regulator family member A)
- FGF10 (fibroblast growth factor 10)
- TTC7A (tetratricopeptide repeat domain 7A)
